Phenotype: abolished DNA binding at STREP motif
Species: Schizosaccharomyces pombe
Database: PomBase single-locus phenotype annotations
Description: A molecular function phenotype in which DNA binding at a STREP motif by a gene product does not occur, when a gene or the bound DNA sequence is mutated. The affected gene product may be encoded by the mutated gene, or by a different gene.
Identifier: FYPO:0006153
Synonyms: abolished DNA binding at stress-starvation response element of Schizosaccharomyces pombe; DNA binding at STREP motif abolished; STREP motif binding abolished
Parent terms: is a abolished DNA binding

Genes whose perturbation gives this phenotype (2):
- rst2 (DNA-binding transcription factor, glucose starvation sensing, Rst2): rst2-deltaZF (partial_amino_acid_deletion, Not assayed or wild type, Other) PMID:10982411
- ste11 (DNA-binding transcription factor Ste11): ste11-Mb1 (nucleotide_mutation, Not assayed or wild type, Other) PMID:10982411; ste11-Mb3 (nucleotide_mutation, Not assayed or wild type, Other) PMID:10982411; ste11-Mb2 (nucleotide_mutation, Not assayed or wild type, Other) PMID:10982411
